PMC3245201__F1
Homo sapiens, Harmonizome dataset PFOCR Pathway Figure Associations 2023

Topography and signaling pathways triggered by selectin ligands in neutrophils (Pathway Figure Optical Character Recognition, )

Study: PMC3245201
Link: https://pfocr.wikipathways.org/figures/PMC3245201__F1.html
Set type: pathway

Genes (7):
BTK CD44 FGR HCK LYN PLCG2 SYK
